# SEC31A

Organism: Homo sapiens
Source: Harmonizome dataset Pathway Commons Protein-Protein Interactions
Set type: interacting protein
Association: protein-protein associations from low-throughput or high-throughput protein-protein interaction data
Measurement: association by data aggregation

SEC31 homolog A (S. cerevisiae). The protein encoded by this gene is similar to yeast Sec31 protein. Yeast Sec31 protein is known to be a component of the COPII protein complex which is responsible for vesicle budding from endoplasmic reticulum (ER). This protein was found to colocalize with SEC13, one of the other components of COPII , in the subcellular structures corresponding to the vesicle transport function. An immunodepletion experiment confirmed that this protein is required for ER-Golgi transport. Alternative splicing results in multiple transcript variants encoding different isoforms. [provided by RefSeq, Jul 2008] (NCBI Entrez Gene Database, 22872)

Genes (1311):
UCK2 SCAMP4 RPS13 TRIM28 DNM2 GAPVD1 KRT18 ROCK2 HSPA9 SSRP1 S100A8 MVB12A PRAF2 DHX30 RBX1 MCM3 DRG1 NDUFS1 HNRNPR SH2D3A CHP1 RINT1 UNC93B1 CAND1 OSBPL11
SCAMP3 AP3S1 RPS28 RPL27A RALA NSF CAB39 SARS1 PHGDH VAPB PSMB2 CLCN7 EIF3E SRP72 HOOK2 CTNND1 ZWINT RAB23 YIF1A ARL1 SARNP STXBP2 EEF1E1 ACSM3 LGR5
C11ORF48 CNOT1 ENO1 TMED10 RARS1 SNX17 ANKRD11 PPP4R3A RPL23 GOLT1B MAP2K4 BLOC1S6 RPN1 CCAR1 CAD SCP2 UBE2M CSNK1A1 STAM LONP1 RPS6KA4 SNX12 SF3B3 PI4KA RIF1
CLASP2 USP8 NUCLEOLIN HBZ PPL ATP6V1A SNTB2 PPP2CA SRP68 ANXA1 CANX CIRBP USH1C MBNL1 VDAC2 CHMP2A BLOC1S5 ZW10 NEU1 PFN1 LARP1 ACOT11 AP3D1 SDCBP OSBPL10
REPS1 SH3GLB2 STIP1 EHD1 IPO7 CHD4 TTI1 UTP18 DYNC1LI1 RAP2B RHOT1 KRT8 ALG2 PITPNA MRPL19 RRAS2 GLRX3 DARS2 SNPH COASY TP53BP2 DIMT1 HSD17B10 MAPK7 KIF2C
PAFAH1B3 SFT2D2 ARHGAP17 SEC22B SEPTIN2 ARPC4 TJP2 VTA1 ASNS MTOR PCBP2 EPHA2 ELMO3 LRRC59 APRT PPM1B CCT8 ACLY EXOC4 EIF2B3 THOC2 PIK3C2B ITPK1 TOMM34 MAD2L1
ARAP1 SLC2A1 CDK5 WNK1 RPS3 WDR36 H1-4 GBA1 NIBAN2 LDHA PDHA1 TGFBRAP1 TIMM50 SNAP23 DDX6 RPS7 TNK1 PRKAB1 RUVBL1 TMED1 STX12 ULK3 SELENBP1 HBA2 CADPS2
DNMT1 DNAJB11 BNIP1 HCFC1 DNAJA1 CENPV CUL3 TARS1 RPL31 AP1M2 CORO1C BUB3 MYL6B SHB TUFM CCT6A STX5 DGKQ FUS NQO1 OCIAD2 CHMP1B HAUS1 RAC1 PHLDA2
ARAF TUBB CAPNS1 PPA1 TUBGCP2 XRCC6 NKIRAS2 SYNCRIP CTSD GADD45GIP1 HBG1 PSMB1 TAGLN2 PTP4A1 HNRNPH3 TAP1 LASP1 VRK1 ANXA2 NDUFA2 PCMT1 UBL5 OXSR1 PHB2 DIAPH1
MOSPD2 DHX16 BCCIP TBC1D9B TBC1D1 RAPGEF4 PCYOX1 RPS10 RAP1A VPS39 RAB43 SMARCA5 STMN1 ATP5F1C IARS1 NUP155 H4C6 PPP1R7 SEPTIN9 FSCN1 GLYR1 MACF1 KLC4 STON2 ARHGEF10L
EEF1A2 CSNK2A2 EXOC8 G3BP1 RALB GOLPH3L TEC NAA38 KHDRBS1 GAPDH KRT10 EXOC1 GSTK1 KIF11 KIF20B APEX1 ARHGEF2 DOCK1 ANKHD1 MAPKAPK2 OSBP RAB25 SET CLPX PDCD6
PRDX1 VPS11 EPB41L2 SNX15 TPR AXIN1 TPM3 RPL12 RPS8 DST COG5 MDN1 STAMBPL1 RIGI LAMP2 PSMA3 COPB2 GIGYF2 ATP5F1B ACSF2 PLCB3 PHF5A EXPH5 SEC61G SPECC1L
RAB17 VTI1A SACM1L MIF RPL21 CTNNB1 SNX14 FERMT3 CDK1 UBQLN1 BCAP31 SUMO1 ITSN2 EHD4 PCBP1 MAPK14 STX7 LYPLA1 RPL13A PLS1 EIF3I HK2 EIF4A1 NUP210 EDC4
PTGES3 ZYX FGD3 JAK1 GOLIM4 MAN1B1 INPPL1 ADAMTSL4 NAPA GSK3B GPA33 ARHGAP1 TRAPPC4 RPL14 PGAM5 SHD UBC WASL PFKP PSMD9 GRTP1 DDX42 TMPO BLVRB SCAP
MSI2 VPS29 HNRNPL SEC13 ACTR3 ALYREF KLC2 ABR DAZAP1 VSNL1 CPNE3 ATP6V1E1 CD9 SDHB ATP6V1C1 CHMP1A CPSF7 ESD PPIA WDFY3 PRKDC LMNA MARK2 MEMO1 EPS15L1
PMF1 SCFD1 ECSIT PRKAA1 RACGAP1 SERPINA12 HSPD1 PSMA7 MDH2 PSMD3 EPN1 STRAP ACP1 SMC4 SNX13 VPS25 STX17 AIDA LAMTOR3 RABL6 SEL1L ANXA7 TUBB6 RABL3 MYO18A
SPTBN1 GART PDCD4 PTPN1 PFDN1 APPL2 H1-5 MAP2K2 TBC1D4 TELO2 ARL2 EEF1B2 CLTA RPL10A STARD7 SMC2 VAMP3 HSPA1B VPS54 MACC1 TUBB4B RPL38 PSMC6 IPO5 SH3GL2
ROCK1 ANKFY1 FARSB LMNB1 OSBPL8 MAPKAPK3 SNX1 EXOC3 AP2A2 HNRNPF PSIP1 EIF4E SDHA TAF1 GNA11 PSAP RANBP17 KPNB1 PYCR1 SMAD2 COPE ARL8A CHMP4B FNTA POLR2A
SNU13 DYNC1H1 COMMD5 SCYL1 COMMD3 KIF4A GAA ARCN1 SEPTIN10 CCT5 PSEN1 NAAA SNRPD3 HSP90AB1 USE1 EEF1D TNFAIP8 EBNA1BP2 RIMS1 ATP6V1G1 PRDX3 RAB10 XPO7 EFTUD2 CHMP5
ERGIC3 AGFG1 CNBP ASPSCR1 GPRC5A YARS1 CDC42 CALR PPIL1 UBE2NL UBE2N PIK3R4 NUDT21 RAB14 BOLA2 SLC30A9 PLEKHA7 AFDN ANXA5 CDK4 H2BC11 ANXA3 ARF5 SMC3 COG4
FNBP1L FLOT1 ERLIN1 RPS14 RPS6KA3 RPS16 TXN SH3BP1 VPS26A SMAD4 ACTG1 APC SRSF6 HSPA5 RAP1GDS1 RPL5 VPS36 DUSP3 HNRNPC SNX4 SEPTIN7 EIF4A3 IRF9 TBC1D15 SNX27
ATR RPSA ARAP3 TXLNA MTHFD1 HNRNPDL QKI DDX17 RPS4X XRCC5 AIMP2 RPL35 DARS1 RACK1 PFDN2 DYNLL1 TTLL12 RPL22 IST1 FLNC TRAP1 CDK9 PCNA SUMO2 PKN2
PRDX2 RPS21 CSNK1D HGS HNRNPH2 EXOC5 SYNJ2BP PPP1CB MAPK1 MAPK8IP3 FCSK EIF2B1 WASHC2A HMGA1 RAB5A AHCY ATP5ME RPL11 VAMP7 PCTP TYMS GNAQ XPOT PLAA YES1
RAB7A POLR2B CISD2 ANP32B SLC25A33 CTSA GRIPAP1 PRPF3 VAC14 SFT2D3 DCTN2 RRAS VPS4B HSPA4 GSTP1 ATP6V0C CYFIP1 MYOM2 TNPO1 ZFYVE1 S100A7 CDK11A ARF4 CHCHD3 NSMCE3
EIF2D DGKK RPLP0 ERBB3 RPL8 C10orf90 NAGLU SND1 ARHGAP35 ANXA11 DYNC1I2 MCM2 PDCD10 ARF6 NRBP1 RAB3GAP2 RPS25 HOOK1 MCM4 OSBPL3 LEMD3 ADRM1 DCTN3 COPA VIM
STAT1 GOSR1 FIG4 EIF3B TBC1D10B SEC24C MCM7 RHOA GNAI3 IQGAP2 PLEC VPS35 BET1 CDC42SE2 EIF2S1 SKP1 RPS18 FLNB WASF2 UBAP2L RBM3 KRT1 DECR1 VAPA SNX3
ITGB1 WASH2P DHX15 STXBP3 NUP205 TARDBP GTPBP1 TLN1 TUBA1A AKR7A2 VPS51 DOCK5 VPS28 CAPZA2 RPS19 AP2S1 GP1BB ARFGEF2 EGFR STX4 UBR4 SYK SGK3 EXOC6 RHEB
TLN2 VCP NPM1 ATP6V0D1 RBM14 KIFC1 STAG1 MYO7B VPS37B PAICS STX18 SNRPD1 DYNC1LI2 RSU1 ANXA9 ILF2 RB1 GNB1L RPL10 ATG7 GRB2 STK38 RPS23 RPS11 MATR3
NUDC TNNT1 MARS1 RABL2A MSN PMVK YBX1 RPL7A AP1S1 SEC61B ELAVL1 SNF8 NEDD1 FASN LDHB EPS8L3 NEK9 RPS6KA5 ASAH1 TPX2 ARL8B EIF4G2 EEF1A1P5 TTC9C MACROD1
VPS18 RAB1B CACYBP RANBP1 PLEKHA1 KRT9 CASP10 DOCK6 ILKAP AIFM1 NCSTN ATP6V1H CAPN1 TFAM RPL6 DNMBP PABPC1 PTK2 EIF3C PSMD2 PDCD6IP ACAT1 RAB33B GANAB HSP90AA1
PDS5B RALY SNAPIN SNAP29 HSPE1 TFRC VDAC1 TXLNG TOM1 MYH14 RPL19 HSPB1 ESYT1 SNRNP70 MYH10 YKT6 RAB35 GTF2B PKM PIN1 STARD5 RAB18 GOPC AP3M1 LARS1
SNRPA RAB11A U2AF2 NONO TAOK3 TAP2 RPL23A STOM SPTAN1 BCAP29 ADAM10 ATG5 MAP2K3 STAT5A TRAPPC3 EEF1A1 USP9X AP3B1 HNRNPA3 NEDD8 DDX3Y PPP5C COPZ1 PIK3R2 EIF3D
ANKRD17 HBE1 ERBIN PPP2R1B ABI1 NAT10 TSC1 MAPK3 PPT1 STAM2 IMMT AKT1S1 NRAS RPL30 HTT SRSF9 HLA-C TUBA1C TCP1 RUVBL2 CHEK1 ACTC1 FLNA TIAL1 CKAP5
ARHGEF1 CSE1L HP1BP3 EIF2B2 EMD CSNK2B EPS8 LSG1 ATP5PO STAT3 ATM NEK6 EIF2B5 TRAPPC5 DDX3X ZWILCH GNAS KNTC1 GALC PRMT5 PRKCD RSF1 DYNLRB1 USO1 PSMC5
RPL18A SEC23A DNAJA2 IGF2BP1 VPS45 PSMA1 MYL4 HMGB1 BAIAP2 AP2A1 HIP1 RAB2A SIGMAR1 MYO6 CCDC50 STAT5B ATP6V1B2 ACTN4 ETF1 RPL24 ARFGEF1 HNRNPA2B1 PTK2B WASHC5 SART3
GM2A GTF2I SNRPA1 SEC61A1 HNRNPA1 SLIRP RAB21 ACTB KIDINS220 TBC1D17 CAPRIN1 SEPTIN8 SNRPF SRP14 ITGA4 RUFY1 MAPK13 DBN1 SWAP70 HNRNPU EXOC7 VCAM1 NUP188 KIF2A DDOST
SPAG17 RBMX PLEK2 YWHAB HNRNPAB VASP ANXA6 YWHAZ COPG1 EPRS1 PSMB6 EPS15 RAB20 TSLIG3B CCT3 RABAC1 PTPN6 ARPC3 XPO1 ANXA4 LYN PPIH SCRIB QARS TM9SF1
MRPS23 FKBP4 CPLX1 GOSR2 URGCP PIK3R1 RPS24 TOP1 PPP1CA SEPTIN14 LMO7 MAP4 PPP2R1A HBG2 GALK1 ERLIN2 GMPS ACTR2 RPL3 RAN LANCL1 CHD3 NUP50 TIA1 NF2
CYB5R4 LRBA RAB5C UHRF1 RPL15 RAB15 PLA2G4A FGD4 RPL26 PTBP1 NAA15 TAOK1 MYOF PITPNB VPS4A SH3GLB1 RIN1 VPS33B PPP2R2A CCND1 VIPAS39 EIF3L APOE SPC25 LGMN
PITPNM1 LRPPRC CPNE1 SCAMP2 PTPN23 PLEKHG3 LGALS1 ABCE1 PSMA4 RIC8A ITGA5 ARL6IP1 WDFY1 SAR1A RPS9 NCAPG DDX21 CLN5 RPS6 IQGAP3 NTPCR PICK1 RPL13 HNRNPD CIB1
HIP1R KPNA2 CDC5L RAB13 CDC23 UBXN1 VARS1 RDX EEF2 IQGAP1 FERMT1 KRT19 RPL4 HSP90B1 GOLPH3 HBD CLIC1 UBQLN2 RPL17 ARHGEF26 DDX4 CFL1 ARHGAP18 RHOT2 ARL5A
SRI VPS52 CAPZA1 TRRAP SAR1B UPF1 MCM5 SNX2 ARFRP1 CD46 TFG RHOF MAP1S CBX3 SF1 ATAD3A BLOC1S4 YTHDF2 MYL6 CHMP6 TOP2A RBM4 RTN3 SETD3 COPB1
RAB8A SRSF1 MX1 KHSRP RAVER1 RASL11A RAB1A EIF4G1 RPL7 KIF1A PRDX6 EPHB2 CALM1 VPS16 STX16 PYCR2 KRT2 RFC4 VPS33A DDX18 KIF5B MON2 ARL15 STX3 SDF4
ATP6V1C2 HNRNPUL1 RPL36 MOB1B PSME3 NSUN2 CNN2 EPB41L5 GNAI1 KRT6A PLEKHA2 BYSL STEAP3 CCT2 LAMP1 SNX5 PNP SFPQ PICALM DNAJC7 RPL28 EIF3A SCARB2 HSPA8 SMCHD1
PSMD12 RAB19 RPS20 MAPK8 SLC25A5 MAPRE1 RAB3GAP1 ERGIC1 GNAI2 TCERG1 PLEKHH1 VAMP8 HNRNPH1 RPS2 ARF1 HNRNPK HLA-B BLOC1S1 CYCS PLIN3 SYNE2 GTPBP4 GOLGA7 RAP1B H3-4
PDZD8 TTC19 DIDO1 MVP IGF2BP2 MRPL43 AK2 RPS27 TSG101 AARS1 MACROH2A1 MRTO4 ATP6V1D MYBBP1A ALDH18A1 IPCEF1 YWHAG ARHGDIB WASHC4 SNRPD2 RPS6KA1 TUBB2A CTSH RCC1 MAX
MYL12B DNAJA3 CUX1 CSNK1A1L SEPTIN11 RPL18 STOML2 PPID PFKL PES1 ATXN2L TJP1 FUBP1 CSK CDIPT CLPB PSMD13 ILF3 PPM1A HAUS3 SNX8 UBE2O BAZ1B PABPC4 PPP1R9B
AGK KRT16 PACSIN2 RAB9A CBL CAPZB VCL LYPLA2 PSMA5 BIN1 SNRNP200 H2BC13 FUBP3 PRRC2C ARHGAP8 ATG3 CCT7 PLEKHA5 GBF1 PSMD11 AP2B1 PUM1 RPA1 STAT6 HAX1
BAZ1A MYH9 HMGB2 CD2AP GNB1 TKFC LSM3 SNX9 FLII STK39 RANGAP1 CASK IGHG1 PHLDA3 PRKAR2A EPS8L2 PLA2G4B HNF4A ACO2 EXOC2 FRMPD3 TRIM24 EIF2B4 GDI2 NAPG
ZFPL1 EIF4H SNX7 DNM1L PTPN11 DTNBP1 DDX39B PDS5A PHB1 RSL1D1 RPS15A IFRD1 SPATA7 RAB11B LIN7C LRP10 SMC1A CDC42BPG CLTC WLS RHOG PCM1 PARP1 NUP214 PLEKHF2
ANAPC7 ALDOA NDUFS3 LGALS4 XPO5 EIF3K UCHL3 IGF2R MTREX SRM NACA AP1G1 VAV2 HNRNPA0 KLC1 HNRNPM XPO4 RCC2 RABEP1 ACAP2 MCM6 YWHAE ATP5F1A PRKAG1 SCFD2
ERGIC2 LRCH4 TALDO1 RAB5B AHNAK FBL SNX6 CCT4 HEATR1 DDX5 DDX1 NF1 CDC42BPB SEC23IP RMND1 ILK DOP1B STARD10 RAC2 RAB6A PSPC1 EIF6 RPS5 PSMA6 BLOC1S2
ACTN1 SRP9 RPS3A NUP93 PTPN9 SCAMP1 PRDX4 EZR COG3 CNPY3 AP2M1

Link: http://www.ncbi.nlm.nih.gov/gene/22872
